# beta-Ureidopropionase Deficiency

Organism: Rattus norvegicus
Source: PathWhiz, Enrichment Map gene sets
Note: members projected from human orthologs

Genes (20):
Ak3, Tymp, Dpyd, Dhodh, Rrm2, Upp2, Dctd, Gda, Upb1, Ctps1, Cad, Cant1, Uckl1, Nme6, Cmpk2, Dpys, Cda, Rrm2b, Itpa, Tyms

Identifier: PW000187
